wound healing
Drosophila melanogaster, Gene Ontology annotations

The series of events that restore integrity to a damaged tissue, following an injury.

Identifier: GO:0042060
Parent terms: is a response to wounding
Child terms with annotated genes: scab formation (2); hemolymph coagulation (8); epiboly involved in wound healing (12)
Aspect: biological process
Evidence codes: HMP high-throughput mutant phenotype; IBA biological aspect of ancestor; IDA direct assay; IEA electronic annotation; IEP expression pattern; IMP mutant phenotype

Genes annotated directly (73):
- Septin5 (Septin 5): involved in, IMP PMID:38728140
- zip (zipper): involved in, IMP PMID:23038780
- udt (undicht): involved in, HMP PMID:19884309
- Cdc42 (Cell division cycle 42): involved in, IMP PMID:12402048; IMP PMID:23038780
- lz (lozenge): involved in, IMP PMID:15269788
- glo (glorund): involved in, HMP PMID:19884309
- Septin1 (Septin 1): involved in, IMP PMID:38728140
- Utx (Utx histone demethylase): involved in, HMP PMID:19884309
- LeuRS (Leucyl-tRNA synthetase): involved in, HMP PMID:19884309
- Cht5 (Chitinase 5): involved in, IMP PMID:26838602
- Stam (Signal transducing adaptor molecule): involved in, HMP PMID:19884309
- Arpc4 (Actin-related protein 2/3 complex, subunit 4): involved in, HMP PMID:19884309
- RhoGEF3 (Rho guanine nucleotide exchange factor 3): involved in, IMP PMID:28923977
- EMC3 (ER membrane protein complex subunit 3): involved in, HMP PMID:19884309
- Rho1 (Rho1): involved in, IMP PMID:12402048; HMP PMID:19884309
- Septin4 (Septin 4): involved in, IMP PMID:38728140
- tum (tumbleweed): involved in, IMP PMID:28923977
- Atg2 (Autophagy-related 2): involved in, HMP PMID:19884309
- CG3294 (uncharacterized protein): involved in, HMP PMID:19884309
- Idgf6 (Imaginal disc growth factor 6): involved in, IMP PMID:26838602; IEA
- CG31805 (uncharacterized protein): involved in, HMP PMID:19884309
- pbl (pebble): involved in, IMP PMID:28923977
- PPO1 (Prophenoloxidase 1): involved in, IMP PMID:11784101
- sqh (spaghetti squash): involved in, IMP PMID:21518790; IMP PMID:27713427
- scra (scraps): involved in, IMP PMID:38728140
- kay (kayak): involved in, IMP PMID:11784101; IMP PMID:15766749
- Cht9 (Chitinase 9): involved in, IMP PMID:26838602
- Cad96Ca (Cadherin 96Ca): involved in, IEP PMID:19525935
- shg (shotgun): involved in, IMP PMID:21518790; IMP PMID:23038780
- Csgalnact (Chondroitin sulfate N-acetylgalactosaminyltransferase): involved in, HMP PMID:19884309
- Stat92E (Signal-transducer and activator of transcription protein at 92E): involved in, IEP PMID:37252939
- TTLL4A (Tubulin tyrosine ligase-like 4A): involved in, HMP PMID:19884309
- CG15170 (uncharacterized protein): involved in, HMP PMID:19884309
- Eb1 (Eb1): involved in, IMP PMID:23038780
- Idgf3 (Imaginal disc growth factor 3): involved in, IMP PMID:26838602; IEA
- sn (singed): involved in, IMP PMID:19592575
- cold (coiled): involved in, HMP PMID:19884309
- pnut (peanut): involved in, IMP PMID:38728140
- hep (hemipterous): involved in, IMP PMID:15766749
- Septin2 (Septin 2): involved in, IMP PMID:38728140
- kst (karst): involved in, HMP PMID:19884309
- Eaf (ELL-associated factor): involved in, HMP PMID:19884309
- CG7627 (uncharacterized protein): involved in, HMP PMID:19884309
- upd3 (unpaired 3): involved in, IEP PMID:37252939
- bsk (basket): involved in, IDA PMID:11784101; IMP PMID:15766749
- Gs1l (GS1-like): involved in, HMP PMID:19884309
- Ser12 (Serine protease 12): involved in, HMP PMID:19884309
- Mtpalpha (Mitochondrial trifunctional protein alpha subunit): involved in, HMP PMID:19884309
- Cht12 (Chitinase 12): involved in, IMP PMID:26838602
- Idgf5 (Imaginal disc growth factor 5): involved in, IMP PMID:26838602
- ed (echinoid): involved in, IMP PMID:23038780
- Hml (Hemolectin): involved in, IMP PMID:14651939
- Jra (Jun-related antigen): involved in, HMP PMID:19884309
- Idgf4 (Imaginal disc growth factor 4): involved in, IMP PMID:26838602
- Cht7 (Chitinase 7): involved in, IMP PMID:26838602
- Idgf1 (Imaginal disc growth factor 1): involved in, IMP PMID:26838602
- shot (short stop): involved in, IBA
- CG6005 (uncharacterized protein): involved in, HMP PMID:19884309
- holn1 (hole-in-one): involved in, HMP PMID:19884309
- Mmp1 (Matrix metalloproteinase 1): involved in, IMP PMID:22262460
- egr (eiger): involved in, IEP PMID:37252939
- CG11089 (uncharacterized protein): involved in, HMP PMID:19884309
- Coq3 (Coenzyme Q3): involved in, HMP PMID:19884309
- Mmp2 (Matrix metalloproteinase 2): involved in, IMP PMID:22262460
- Cht2 (Chitinase 2): involved in, IMP PMID:26838602
- pcm (pacman): involved in, IMP PMID:18547166
- chic (chickadee): involved in, IMP PMID:22976306
- Swip-1 (Swiprosin-1): involved in, IMP PMID:35524157
- puc (puckered): involved in, IEP PMID:11784101; IMP PMID:15766749
- grp (grapes): involved in, HMP PMID:19884309
- CG30010 (uncharacterized protein): involved in, HMP PMID:19884309
- Pc (Polycomb): involved in, HMP PMID:19884309
- scb (scab): involved in, HMP PMID:19884309

Further genes annotated to more specific terms (17):
- Ras85D (Ras oncogene at 85D)
- Pvr (PDGF- and VEGF-receptor related)
- Arp2 (Actin-related protein 2)
- lic (licorne)
- Glt (Glutactin)
- CkIalpha (Casein kinase Ialpha)
- Akt (Akt kinase)
- fon (fondue)
- PPO2 (Prophenoloxidase 2)
- SCAR (SCAR)
- Arp3 (Actin-related protein 3)
- Fhos (Formin homology 2 domain containing)
- CG42259 (uncharacterized protein)
- mask (multiple ankyrin repeats single KH domain)
- Pvf1 (PDGF- and VEGF-related factor 1)
- Eig71Ee (Ecdysone-induced gene 71Ee)
- Tg (Transglutaminase)
